Organism: Canis lupus familiaris
Source: Gene Ontology annotations
Aspect: molecular function
Evidence codes: IEA electronic annotation

Genes annotated directly (1):
- TDP1: enables, IEA

GO term: 3'-tyrosyl-DNA phosphodiesterase activity
Catalysis of the hydrolysis of 3'-phosphotyrosyl groups formed as covalent intermediates (in DNA backbone breakage) between DNA topoisomerase I and DNA.
Identifier: GO:0017005
Parent terms: is a tyrosyl-DNA phosphodiesterase activity
